positive regulation of transcription of nucleolar large rRNA by RNA polymerase I
Homo sapiens, Harmonizome dataset GO Biological Process Annotations 2025

Link: http://amigo.geneontology.org/amigo/term/GO:1901838
Set type: biological process
Association: gene-biological process associations from curated gene annotations
Measurement: association by literature curation

Genes (10):
- DDX11 (DEAD/H-box helicase 11)
- PWP1 (PWP1 homolog, endonuclein)
- NOL11 (nucleolar protein 11)
- MTOR (mechanistic target of rapamycin kinase)
- PIH1D1 (PIH1 domain containing 1)
- SMARCB1 (SWI/SNF related BAF chromatin remodeling complex subunit B1)
- IPPK (inositol-pentakisphosphate 2-kinase)
- DNAJC5 (DnaJ heat shock protein family (Hsp40) member C5)
- SMARCA4 (SWI/SNF related BAF chromatin remodeling complex subunit ATPase 4)
- MARS1 (methionyl-tRNA synthetase 1)
